TG(18:3(9Z,12Z,15Z)/20:3n6/20:5(5Z,8Z,11Z,14Z,17Z))
Homo sapiens, Harmonizome dataset HMDB Metabolites of Enzymes

Link: http://www.hmdb.ca/metabolites/HMDB55277
Set type: metabolite
Association: protein-metabolite associations by manual literature curation
Measurement: association by literature curation

Genes (34):
LIPF, SLC27A1, APOC3, DGAT2, PNLIPRP1, MOGAT3, LIPA, CPT1B, MOGAT1, CES1, CD36, MTTP, LIPG, PLB1, MOGAT2, PNPLA3, LPL, APOB, PNPLA4, CPT2, PNLIPRP2, APOA4, APOA1, CETP, P4HB,
APOE, APOA5, MGLL, LIPC, LIPE, DGAT1, CPT1A, CEL, PNLIP
